Organism: Homo sapiens
Source: Harmonizome dataset CCLE Cell Line Gene CNV Profiles
Set type: cell line
Association: gene-cell line associations by copy number variation of gene across cell lines
Measurement: copy number variation by microarray

High copy number (28):
- OCLN (occludin)
- GUSBP15 (GUSB pseudogene 15)
- SMA4
- GTF2H2B (general transcription factor IIH subunit 2B (pseudogene))
- SERF1B (small EDRK-rich factor 1B)
- SMN2 (survival of motor neuron 2, centromeric)
- SMN1 (survival of motor neuron 1, telomeric)
- SERF1A (small EDRK-rich factor 1A)
- ARHGEF35 (Rho guanine nucleotide exchange factor 35)
- CFHR1 (complement factor H related 1)
- KIR2DS4 (killer cell immunoglobulin like receptor, two Ig domains and short cytoplasmic tail 4 (gene/pseudogene))
- ZNF654 (zinc finger protein 654)
- C3orf38 (chromosome 3 open reading frame 38)
- APOD (apolipoprotein D)
- GBA1 (glucosylceramidase beta 1)
- KIR3DL2 (killer cell immunoglobulin like receptor, three Ig domains and long cytoplasmic tail 2)
- CGGBP1 (CGG triplet repeat binding protein 1)
- GBA1LP (glucosylceramidase beta 1 like, pseudogene)
- CD300LG (CD300 molecule like family member g)
- FAM215A (family with sequence similarity 215 member A)
- CCNE1 (cyclin E1)
- MPP2 (MAGUK p55 scaffold protein 2)
- MEOX1 (mesenchyme homeobox 1)
- MPP3 (MAGUK p55 scaffold protein 3)
- SOST (sclerostin)
- DUSP3 (dual specificity phosphatase 3)
- CFAP97D1 (CFAP97 domain containing 1)
- CAMSAP2 (calmodulin regulated spectrin associated protein family member 2)

Low copy number (35):
- XIRP2 (xin actin binding repeat containing 2)
- CYP2C18 (cytochrome P450 family 2 subfamily C member 18)
- ABCG2 (ATP binding cassette subfamily G member 2 (JR blood group))
- GRXCR1 (glutaredoxin and cysteine rich domain containing 1)
- SNX29P2 (sorting nexin 29 pseudogene 2)
- CNTFR (ciliary neurotrophic factor receptor)
- MEIS1 (Meis homeobox 1)
- SLC7A13 (solute carrier family 7 member 13)
- ATP11A (ATPase phospholipid transporting 11A)
- ACAP2 (ArfGAP with coiled-coil, ankyrin repeat and PH domains 2)
- CASC15 (cancer susceptibility 15)
- CAMK2D (calcium/calmodulin dependent protein kinase II delta)
- LILRA5 (leukocyte immunoglobulin like receptor A5)
- MIR3126 (microRNA 3126)
- ULK4 (unc-51 like kinase 4)
- GNG7 (G protein subunit gamma 7)
- STARD13 (StAR related lipid transfer domain containing 13)
- ANTXR1 (ANTXR cell adhesion molecule 1)
- PPP2R2C (protein phosphatase 2 regulatory subunit Bgamma)
- LIN52 (lin-52 DREAM MuvB core complex component)
- RYR3 (ryanodine receptor 3)
- MTARC2 (mitochondrial amidoxime reducing component 2)
- OR2T3 (olfactory receptor family 2 subfamily T member 3)
- TEC (tec protein tyrosine kinase)
- MICU3 (mitochondrial calcium uptake 3)
- HLA-DRB1 (major histocompatibility complex, class II, DR beta 1)
- HHAT (hedgehog acyltransferase)
- FLJ42351
- SLC20A1 (solute carrier family 20 member 1)
- TTL (tubulin tyrosine ligase)
- POLR1B (RNA polymerase I subunit B)
- CHCHD5 (coiled-coil-helix-coiled-coil-helix domain containing 5)
- LINC01060 (long independently transcribed non-coding RNA 1060)
- ZC3H6 (zinc finger CCCH-type containing 6)
- RGPD8 (RANBP2 like and GRIP domain containing 8)

Gene set: SNU8
cell line derived from ovary (Cancer Cell Line Encyclopedia)
